Organism: Homo sapiens
Source: Enrichr library Rare Diseases AutoRIF ARCHS4 Predictions
Set type: genes associated with a disease
Resource: https://amp.pharm.mssm.edu/geneshot/

Genes (200):
ABCA7, AC013264.1, ACAP1, ADCY7, ADGRE5, AKAP13, AKNA, AOAH, APBB1IP, ARAP1, ARHGAP25, ARHGAP27, ARHGAP30, ARHGAP4, ARHGAP45, ARHGAP9, ARHGEF1, ARRB2, ATP2A3, BTG1, BTN3A1, BTN3A3, C11orf21, CARD11, CARMIL2,
CCDC88B, CCDC88C, CD247, CD28, CD3E, CD5, CD53, CD6, CDC42SE1, CHMP7, CORO1A, CORO7, CSK, CTB-133G6.1, CTD-2207O23.3, CTSS, CYLD, CYTH1, CYTH4, CYTIP, DDX17, DEF6, DENND1C, DENND2D, DGKA,
DOCK10, DOCK11, DOCK2, DOCK8, DOK2, DPEP2, EEIG1, EMB, ETS1, EVI2B, EVL, FAM78A, FCMR, FGD3, FGL2, FMNL1, FYB1, GIMAP1-GIMAP5, GIMAP4, GIMAP5, GMIP, GPR174, GPSM3, GRK2, GRK6,
GVINP1, GZMM, HCLS1, HECA, HLA-A, HLA-B, HLA-E, ICAM3, IKZF1, IL10RA, IL16, IL17RA, IL6R, IL7R, INPP4A, INPP5D, ITGAL, ITGAM, ITGAX, ITK, JAK3, JAML, KAT6A, KDM2A, KDM7A,
KLF13, KLF2, LAPTM5, LCK, LCP1, LCP2, LEF1, LIMD2, LRCH4, LRRC8C, LSP1, MAP3K1, MARF1, MLLT6, MPEG1, MYO1F, MYO1G, NBEAL2, NCF2, NCKAP1L, NLRC3, NLRC5, NLRP1, NUP210, OGT,
P2RY8, PARVG, PCED1B, PIK3CD, PIK3CG, PIK3IP1, PIK3R5, PLCB2, PPM1M, PREX1, PRKCH, PSD4, PSTPIP1, PTPN6, PTPRC, PTPRJ, RAC2, RASA3, RASAL3, RASGRP2, RASSF5, RBL2, RBM33, RGS14, RIN3,
RIPOR2, RNF166, RNF213, RNF44, RPS6KA1, RUNX3, SAMHD1, SASH3, SELPLG, SEMA4D, SEPTIN1, SETD1B, SH3BP1, SIPA1, SLC12A6, SLFN5, SMAP2, SMCHD1, SMCR8, SORL1, SPN, SPOCK2, SSH2, STAT5B, STAT6,
STK10, STK4, SUN2, TAGAP, TBC1D10C, TCF7, TEP1, THEMIS, THEMIS2, TMC6, TMC8, TRAC, TRAF3IP3, TRANK1, TRAPPC10, TRAV20, TRBC2, TXNIP, UBASH3A, UNC13D, WAS, WDFY4, WIPF1, XPO6, ZAP70

Set: Chromosome 8 trisomy 8q
